Organism: Mus musculus (genes given as human orthologs)
Source: Harmonizome dataset MPO Gene-Phenotype Associations
Set type: phenotype
Association: gene-phenotype associations from phenotyping studies of knockout mice
Measurement: association by various assays depending on phenotype

Genes (271):
PTPRJ, PHC1, KDM6A, TBX5, IFT172, ARID3B, EPOR, GATA5, ISL1, FHOD3, HTR2B, FOXA2, HSP90B1, PRKCI, KMT2B, IL6, APH1A, TBX2, PTPRB, TNNT2, NKX2-5, SSR1, POFUT1, RYR2, DYNC2H1,
HAND2, IFT122, RHEB, SIRT1, TTN, PDPN, GJC1, INVS, WDR35, CTBP2, BCAR1, PIP5K1C, PKD2, PRKAR1A, EFNB2, PPARG, CAPNS1, RTTN, DLC1, HEG1, CERT1, CCN1, SMAD5, IFT38, TAL1,
PDPK1, SHOX2, BMP2, MLST8, TFAM, TLL1, ZIC3, PCSK6, LBX1, MESP1, FOXH1, CBS, HEY2, IFT25, IFT140, OSR1, TBX1, ADAM10, MED12, IFT88, APLNR, ENG, DISP1, C2CD3, POGLUT1,
AXIN2, HHEX, FGFR2, VEGFA, ERBB2, TBXT, DUSP6, KIAA0586, MIXL1, AXIN1, PKD1, HGS, IL6ST, TMED2, GTF2I, WASF2, GJA5, HEXIM1, CCN3, WDPCP, PARVA, PITX2, FGF8, CCDC160, TBX3,
RFX3, HAS2, RXRA, FLT1, EDNRA, FGFR1, INTU, RYR1, ADGRG6, HSPG2, VCAN, QKI, MDM4, RAPGEF2, NODAL, EPHA3, TEK, MKS1, JARID2, SMAD7, SHC1, PEPD, MGAT1, ZFP36L1, SPEG,
RPS6KA6, NCOA6, DDX11, TBX20, ANKRD17, SPEN, MYCN, DLL1, CHMP5, BMP10, LMNA, MYL7, CREBBP, HIF1A, ALDH1A2, FN1, ALG13, KIF3A, MECOM, CXADR, MAPK14, TTBK2, NPRL3, SALL4, MAPK7,
PTPN11, GRB2, FGF9, NTF3, PAXIP1, MEF2C, ZFPM2, NRG1, SENP2, NCKAP1, ELP1, EPO, CRIPTO, NR2F2, IFT27, EGLN1, XBP1, BMP4, EPHB4, RERE, MB, KIF3B, RPL38, NOTCH1, ANGPT1,
EPB41L5, FOXP4, MAP2K5, TMOD1, STRAP, RBL2, FBXW7, PTK2, DAAM1, FOXO1, CFC1, F2R, MRE11, ERG, TSC1, PARD3, SUFU, FOXM1, ERBB3, KLF3, SOX4, FOXP1, ERBB4, MEGF8, NF1,
OVOL2, CCM2, CFLAR, WT1, GTF2IRD1, ECE1, BCOR, EP300, CITED2, COP1, BRCA1, RDH10, KRIT1, ADAM19, GATA4, NFATC1, NCOR2, VCL, AKAP13, APC, IFT57, TH, THBD, ACTC1, CDH5,
SMO, ACKR3, PTPN12, CYP26A1, NCSTN, SOX11, TGFB2, TDG, SMAD2, MYL2, GRK2, DYNC2LI1, ETV2, DNM1L, DLL4, DAND5, ACVRL1, MYH10, HAND1, TGFB1, TBX6, CSNK2A1, KCNH2, MBD4, ACVR2B,
CRB2, FLRT3, DNAH5, MIB1, FURIN, USP8, PTCH1, USP9X, SLC8A1, JUP, PXN, CDH2, PTEN, ITPA, CHD7, HIRA, SMG1, MAP3K3, CSK, VANGL2, GJA1

Gene list: abnormal heart development
aberrant formation or incomplete differentiation of the heart (Mammalian Phenotype Ontology, MP_0000267)
Link: http://www.informatics.jax.org/searches/Phat.cgi?id=MP:0000267
